MIDAFOTEL
Homo sapiens, Probes & Drugs

Targets (8):
- ALOX15 (arachidonate 15-lipoxygenase): biochemical pActivity 4.4
- GRIN1 (glutamate ionotropic receptor NMDA type subunit 1): biochemical pActivity 7.4
- GRIN2A (glutamate ionotropic receptor NMDA type subunit 2A): biochemical pActivity 7.4
- GRIN2B (glutamate ionotropic receptor NMDA type subunit 2B): biochemical pActivity 7.4
- GRIN2C (glutamate ionotropic receptor NMDA type subunit 2C): biochemical pActivity 7.4
- GRIN2D (glutamate ionotropic receptor NMDA type subunit 2D): biochemical pActivity 7.4
- GRIN3A (glutamate ionotropic receptor NMDA type subunit 3A): biochemical pActivity 7.4
- GRIN3B (glutamate ionotropic receptor NMDA type subunit 3B): biochemical pActivity 7.4
